Organism: Drosophila melanogaster
Source: FlyBase gene groups

Members (9):
CG17375 CG18542 CG31248 CG31493 CG32939 CG4210 Gnpnat Hgsnat l(1)G0020

Gene group: Unclassified n-acetyltransferases (NACTT-U)
Identifier: FBgg0001630
Parent terms: subgroup of N-acetyltransferases (NACTT)
